GO term: cell-cell junction organization
Species: Mus musculus
Database: Gene Ontology annotations
Description: A process that is carried out at the cellular level which results in the assembly, arrangement of constituent parts, or disassembly of a cell-cell junction. A cell-cell junction is a specialized region of connection between two cells.
Identifier: GO:0045216
Synonyms: cell-cell junction assembly and maintenance; cell-cell junction organisation; intercellular junction assembly and maintenance
Parent terms: is a cell junction organization
Child terms with annotated genes: desmosome organization (15); cell-cell junction assembly (110); adherens junction organization (57); cell-cell junction maintenance (28); tight junction organization (50); cell-cell junction disassembly (2)
Aspect: biological process
Evidence codes: IBA biological aspect of ancestor; IDA direct assay; IEA electronic annotation; IGI genetic interaction; IMP mutant phenotype; ISA sequence alignment; ISO sequence orthology; ISS sequence or structural similarity

Genes annotated directly (35):
- Ajm1 (apical junction component 1): involved in, IEA; IBA
- Bhlha15 (basic helix-loop-helix family, member a15): acts upstream of or within, IGI with Bhlha15 PMID:19013146
- Ccm2 (cerebral cavernous malformation 2): acts upstream of or within, IMP PMID:19151727
- Cd2ap (CD2-associated protein): acts upstream of or within, IGI with Cd2ap PMID:19013146; IMP PMID:25968128
- Ceacam1 (CEA cell adhesion molecule 1): involved in, IMP PMID:23800882
- Cldn1 (claudin 1): acts upstream of or within, ISO
- Cldn6 (claudin 6): acts upstream of or within, IDA PMID:17130295
- Cldn7 (claudin 7): involved in, IBA
- Cldn9 (claudin 9): acts upstream of or within, IDA PMID:17130295
- Crb3 (crumbs family member 3): acts upstream of or within, ISA PMID:12771187
- Ctnnb1 (catenin beta 1): involved in, IEA
- Cxadr (coxsackie virus and adenovirus receptor): acts upstream of or within, IMP PMID:16543498
- Flna (filamin, alpha): involved in, IMP PMID:17172441
- Gja1 (gap junction protein, alpha 1): acts upstream of or within, IMP PMID:9620080 | involved in, IEA
- Heg1 (heart development protein with EGF-like domains 1): acts upstream of or within, IMP PMID:19151727
- Hnf4a (hepatic nuclear factor 4, alpha): involved in, ISO
- Jup (junction plakoglobin): involved in, IEA
- Lims1 (LIM and senescent cell antigen-like domains 1): acts upstream of or within, IGI with Lims2 PMID:19652092 | involved in, IBA; IEA
- Lims2 (LIM and senescent cell antigen like domains 2): acts upstream of or within, IGI with Lims1 PMID:19652092 | involved in, IBA; IEA
- Marveld2 (MARVEL (membrane-associating) domain containing 2): acts upstream of or within, IMP PMID:16365161; IMP (occurs in epithelial cell; occurs in cochlea) PMID:23979167; ISO
- Marveld3 (MARVEL (membrane-associating) domain containing 3): acts upstream of or within, IMP PMID:20164257; ISO
- Nf2 (neurofibromin 2): acts upstream of or within, IMP PMID:12695331
- Ocln (occludin): acts upstream of or within, ISO
- Pkhd1 (polycystic kidney and hepatic disease 1): acts upstream of positive effect, IMP PMID:20875407
- Prkci (protein kinase C, iota): involved in, ISS; IEA; ISO
- Rac1 (Rac family small GTPase 1): acts upstream of or within, IMP PMID:20016102
- Smad3 (SMAD family member 3): involved in, IEA; ISO
- Tgfb1 (transforming growth factor, beta 1): involved in, ISS; IEA; ISO
- Tgfb2 (transforming growth factor, beta 2): involved in, ISS; IEA; ISO
- Tgfb3 (transforming growth factor, beta 3): involved in, ISS; ISO
- Tjp1 (tight junction protein 1): involved in, IBA; ISO
- Tjp2 (tight junction protein 2): involved in, IBA
- Tjp3 (tight junction protein 3): involved in, IBA
- Tmigd1 (transmembrane and immunoglobulin domain containing 1): acts upstream of or within, IMP (occurs in intestinal epithelial cell) PMID:33129760
- Xirp2 (xin actin-binding repeat containing 2): acts upstream of or within, IMP PMID:20360251

Further genes annotated to more specific terms (140):
Abi2, Actb, Actg1, Actn4, Adam10, Afdn, Arl2, Camsap3, Cd177, Cd9, Cdc42, Cdh1, Cdh10, Cdh11, Cdh12, Cdh13, Cdh15, Cdh17, Cdh18, Cdh19, Cdh2, Cdh20, Cdh22, Cdh24, Cdh26,
Cdh3, Cdh4, Cdh5, Cdh6, Cdh7, Cdh8, Cdh9, Cdhr18, Cgn, Cldn11, Cldn18, Cldn19, Cldn23, Cldn3, Cldn5, Clmp, Cntnap1, Csf1r, Csk, Ctnna1, Dlg1, Dlg5, Dsc1, Dsg2, Dsg3,
Dsp, Ect2, Efnb2, Epb41l3, Epha4, Ephb2, Esam, Ext1, F2r, F2rl1, Fbf1, Fer, Fermt2, Fkrp, Flcn, Flot1, Frmpd2, Fscn1, Gja5, Gjb2, Gjb6, Gjc1, Gjd3, Gnpat, Grhl1,
Grhl2, Hdac7, Hipk1, Ildr1, Inava, Itgb1, Jam3, Kifc3, Kirrel1, Kprp, Lsr, Lypd10, Lypd11, Micall2, Mpdz, Mpp7, Mpz, Mtss1, Nectin1, Nfasc, Nphs1, Nr1h4, Numb, Numbl, Ocel1,
Pak2, Pard3, Pard6a, Patj, Pdcd6ip, Pecam1, Perp, Pkn2, Pkp1, Pkp2, Pkp3, Pkp4, Plec, Plekha7, Pmp22, Pof1b, Prkca, Prtn3, Ptpro, Rab13, Ramp2, Rhoa, Rhoc, Shroom2, Slc32a1,
Slc39a9, Smad7, Snai2, Specc1l, Srf, Svep1, Tbcd, Trpv4, Ugt8a, Vcl, Vdr, Wdr1, Whrn, Wnt11, Zfp703
